# LINC01414

Organism: Homo sapiens
Source: Enrichr library lncHUB lncRNA Co-Expression
Set type: genes whose expression correlates most with the named gene across public RNA-seq samples
Resource: https://amp.pharm.mssm.edu/lnchub/

Genes (100):
- C12orf56 (chromosome 12 open reading frame 56)
- SLC35G1 (solute carrier family 35 member G1)
- SENP5 (SUMO specific peptidase 5)
- TTK (TTK protein kinase)
- PTDSS1 (phosphatidylserine synthase 1)
- XXYLT1 (xyloside xylosyltransferase 1)
- HJURP (Holliday junction recognition protein)
- SINHCAF (SIN3-HDAC complex associated factor)
- NCBP2 (nuclear cap binding protein subunit 2)
- OR56B4 (olfactory receptor family 56 subfamily B member 4)
- RAD51 (RAD51 recombinase)
- ADAMTS20 (ADAM metallopeptidase with thrombospondin type 1 motif 20)
- ZNF98 (zinc finger protein 98)
- GJB7 (gap junction protein beta 7)
- OR56A5 (olfactory receptor family 56 subfamily A member 5)
- ACTL6A (actin like 6A)
- RNF168 (ring finger protein 168)
- DHX35 (DEAH-box helicase 35)
- CHEK2 (checkpoint kinase 2)
- PSMD2 (proteasome 26S subunit ubiquitin receptor, non-ATPase 2)
- OR6C70 (olfactory receptor family 6 subfamily C member 70)
- CBX2 (chromobox 2)
- FAM117B (family with sequence similarity 117 member B)
- DVL3 (dishevelled segment polarity protein 3)
- DDX47 (DEAD-box helicase 47)
- PHF5A (PHD finger protein 5A)
- NOP2 (NOP2 nucleolar protein)
- TP63 (tumor protein p63)
- CD9 (CD9 molecule)
- OIP5 (Opa interacting protein 5)
- LSG1 (large 60S subunit nuclear export GTPase 1)
- DSCC1 (DNA replication and sister chromatid cohesion 1)
- NIF3L1 (NGG1 interacting factor 3 like 1)
- STK35 (serine/threonine kinase 35)
- IGF2BP1 (insulin like growth factor 2 mRNA binding protein 1)
- UNG (uracil DNA glycosylase)
- SENP2 (SUMO specific peptidase 2)
- CCT4 (chaperonin containing TCP1 subunit 4)
- CIP2A (cellular inhibitor of PP2A)
- MYBL2 (MYB proto-oncogene like 2)
- USP39 (ubiquitin specific peptidase 39)
- SKP2 (S-phase kinase associated protein 2)
- MSH6 (mutS homolog 6)
- DIPK2A (divergent protein kinase domain 2A)
- TIMELESS (timeless circadian regulator)
- WDR75 (WD repeat domain 75)
- KLRG2 (killer cell lectin like receptor G2)
- AEBP2 (AE binding protein 2)
- DHX36 (DEAH-box helicase 36)
- ZNF639 (zinc finger protein 639)
- PNO1 (partner of NOB1 homolog)
- GTF3C2 (general transcription factor IIIC subunit 2)
- CDCA3 (cell division cycle associated 3)
- ORC6 (origin recognition complex subunit 6)
- IQCM (IQ motif containing M)
- ADAM23 (ADAM metallopeptidase domain 23)
- NR6A1 (nuclear receptor subfamily 6 group A member 1)
- SALL4 (spalt like transcription factor 4)
- LRRC69 (leucine rich repeat containing 69)
- PEDS1 (plasmanylethanolamine desaturase 1)
- TDG (thymine DNA glycosylase)
- PDCD10 (programmed cell death 10)
- ALG3 (ALG3 alpha-1,3- mannosyltransferase)
- SPAST (spastin)
- ZFP64 (ZFP64 zinc finger protein)
- TBCCD1 (TBCC domain containing 1)
- ZBTB39 (zinc finger and BTB domain containing 39)
- NCAPD2 (non-SMC condensin I complex subunit D2)
- FXR1 (FMR1 autosomal homolog 1)
- ERCC6L (ERCC excision repair 6 like DNA helicase)
- OR52L1 (olfactory receptor family 52 subfamily L member 1)
- ABCC5 (ATP binding cassette subfamily C member 5)
- CBY2 (chibby family member 2)
- POU6F2 (POU class 6 homeobox 2)
- PNPT1 (polyribonucleotide nucleotidyltransferase 1)
- POLR2D (RNA polymerase II subunit D)
- DDIAS (DNA damage induced apoptosis suppressor)
- HELLS (helicase, lymphoid specific)
- ZNF492 (zinc finger protein 492)
- CENPA (centromere protein A)
- FBXO45 (F-box protein 45)
- XPO1 (exportin 1)
- WDR43 (WD repeat domain 43)
- HYAL4 (hyaluronidase 4)
- MSH2 (mutS homolog 2)
- YEATS2 (YEATS domain containing 2)
- ANAPC7 (anaphase promoting complex subunit 7)
- ACAP2 (ArfGAP with coiled-coil, ankyrin repeat and PH domains 2)
- TGS1 (trimethylguanosine synthase 1)
- RFWD3 (ring finger and WD repeat domain 3)
- WDHD1 (WD repeat and HMG-box DNA binding protein 1)
- CNGB3 (cyclic nucleotide gated channel subunit beta 3)
- TICRR (TOPBP1 interacting checkpoint and replication regulator)
- ATP2B1 (ATPase plasma membrane Ca2+ transporting 1)
- NECTIN1 (nectin cell adhesion molecule 1)
- FANCE (FA complementation group E)
- HIC2 (HIC ZBTB transcriptional repressor 2)
- GTF3C3 (general transcription factor IIIC subunit 3)
- ADAM17 (ADAM metallopeptidase domain 17)
- G2E3 (G2/M-phase specific E3 ubiquitin protein ligase)
